HPO Gene-Disease Associations
Organism: Homo sapiens
Source: Harmonizome
Phenotype-causing gene mutations of human phenotypes from disease knowledgebases

## granulovacuolar degeneration
Degeneration of hippocampal cells characterized by basophilic granules surrounded by a clear zone in hippocampal neurons. Frequently occurs in Alzheimers disease. (Human Phenotype Ontology, HP_0002528)
Genes: MAPT

## chronic oral candidiasis
Genes: CARD9, IL2RG

## myoclonic spasms
Genes: BRAT1, INPP5E, MOCS1, MOCS2

## bowing of the vocal cords
Bowing (abnormal curvature) of the vocal folds. (Human Phenotype Ontology, HP_0008756)
Genes: MATR3

## predominantly lower limb lymphedema
Localized fluid retention and tissue swelling caused by a compromised lymphatic system, affecting mainly the legs. (Human Phenotype Ontology, HP_0003550)
Genes: FLT4, FOXC2, SOX18

## enlarged cerebellum
An abnormally increased size of the cerebellum compared to other brain structures. (Human Phenotype Ontology, HP_0012081)
Genes: HRAS

## folate-dependent fragile site at xq28
The presence of a folate sensitive fragile site at chromosome Xq28. (Human Phenotype Ontology, HP_0003564)
Genes: FMR1

## premature osteoarthritis
Genes: COL11A2, COL1A1, COL1A2, COL2A1, FBN1, MATN3

## enlarged vertebral pedicles
Increased size of the vertebral pedicle. (Human Phenotype Ontology, HP_0004621)
Genes: SMAD4

## biliary atresia
A cholestasis characterized by blockage of the ducts that carry bile from the liver to the gallbladder. (Human Disease Ontology, DOID_13608)
Genes: ERCC4, GATA6, RFX6

## progressive gait ataxia
A type of gait ataxia displaying progression of clinical severity. (Human Phenotype Ontology, HP_0007240)
Genes: CDKL5, MECP2, POLG, SACS, SETX, UBE3A

## velopharyngeal insufficiency
Inability of velopharyngeal sphincter to sufficiently separate the nasal cavity from the oral cavity during speech. (Human Phenotype Ontology, HP_0000220)
Genes: RAI1, SF3B4, TBX1, TP63

## eye of the tiger anomaly of globus pallidus
The presence, on T2-weighted magnetic resonance imaging, of markedly low signal intensity if the globus pallidus that surrounds a central region of high signal intensity in the anteromedial globus pallidus, producing an eye-of-the-tiger appearance. (Human Phenotype Ontology, HP_0002454)
Genes: PANK2

## small forehead
The presence of a forehead that is abnormally small. (Human Phenotype Ontology, HP_0000350)
Genes: KDM5C, TFAP2A

## iris atrophy
Atrophy of the iris. (Human Phenotype Ontology, HP_0001089)
Genes: ASPH, LRP5

## hepatic cysts
Genes: IFT122, NPHP3, OFD1, PKD1, PKHD1

## corneal perforation
A rupture of the cornea through which a portion of the iris protrudes. (Human Phenotype Ontology, HP_0100583)
Genes: FGF10, FGFR2, FGFR3

## generalized dystonia
A dystonia that affects most or all of the body. (Human Disease Ontology, DOID_0050835)
Genes: ACTB, SUOX, TUBB4A

## progressive fusion 2nd-5th pip joints
Genes: NOG

## progressive alopecia
Progressive loss of hair. (Human Phenotype Ontology, HP_0002287)
Genes: TP63

## thoracic scoliosis
Genes: MOGS, PIK3R2, RBBP8, TBX5, VPS13B, WDR81

## agenesis of mandibular incisor
Genes: EIF4A3

## dense calcifications in the cerebellar dentate nucleus
Genes: SLC20A2

## abnormal iris vasculature
Genes: FOXC1, MYOC

## episodic ammonia intoxication
Genes: ASL, ASS1, CPS1, OTC

## entrapment neuropathy
Genes: TTR

## prominent crus of helix
The presence of an abnormally prominent of the crus of the helix (FMA:61024). That is, development of the crus helix to the same degree as an average antihelix stem or helix. (Human Phenotype Ontology, HP_0009899)
Genes: FGFR2, TWIST1

## progressive language deterioration
Progressive loss of previously present language abilities. (Human Phenotype Ontology, HP_0007064)
Genes: CNTNAP2, GRN

## supranuclear ophthalmoplegia
A vertical gaze palsy with inability to direct the gaze of the eyes downwards. (Human Phenotype Ontology, HP_0000623)
Genes: ATXN1, ATXN3, ATXN7, GBA1

## progressive spastic quadriplegia
Genes: ARG1, PLP1

